Gene set: H3K4me3_Brain Substantia Nigra (part 2 of 3)
Species: Homo sapiens
Database: Harmonizome dataset Roadmap Epigenomics Histone Modification Site Profiles
Set type: histone modification site profile
Association: gene-histone modification site profile associations by modification of histone near gene in cell or tissue
Measurement: histone DNA-binding by ChIP-seq

Genes, continued:
HCCAT5, HCCS, HCFC1, HCFC2, HCG11, HCG25, HCK, HCRTR1, HDAC1, HDAC10, HDAC11, HDAC3, HDAC6, HDAC7, HDAC8, HDAC9, HDGFL3, HDHD2, HDHD5-AS1, HDLBP, HEATR1, HEATR5A, HEATR5B, HEATR6, HEBP1,
HEBP2, HECA, HECTD1, HECTD2, HECTD3, HECW2, HELLS, HELQ, HELZ, HELZ2, HEMK1, HEMK2, HENMT1, HEPACAM, HEPN1, HERC3, HERC5, HES1, HES4, HEXA, HEXA-AS1, HEXD, HEXIM2, HEY2, HFM1,
HGF, HGS, HGSNAT, HHIPL1, HIGD1A, HIGD2A, HIGD2B, HIKESHI, HILPDA, HINFP, HIP1, HIRA, HIRIP3, HJURP, HLA-DRB5, HLA-H, HLA-L, HLCS, HLX, HMCES, HMCN1, HMG20B, HMGA1P7, HMGA2, HMGCL,
HMGCS1, HMGN1, HMGN2, HMGN4, HMGN5, HMGXB3, HMGXB4, HMMR, HMSD, HMX1, HNRNPA1, HNRNPA1L2, HNRNPA1P10, HNRNPA3, HNRNPH2, HOMER3, HOMEZ, HOOK1, HOOK3, HOPX, HORMAD2, HOTAIRM1, HOXB7, HP1BP3, HPCAL4,
HPDL, HPF1, HPGD, HPRT1, HPS1, HPS5, HR, HRAS, HRH2, HROB, HS2ST1, HS3ST1, HS3ST3A1, HS3ST3B1, HS3ST5, HS6ST3, HSBP1L1, HSD11B1L, HSD11B2, HSD17B14, HSD17B7, HSD17B7P2, HSD3B7, HSD52, HSPA12A,
HSPA14, HSPA4, HSPA6, HSPB3, HSPB7, HSPBAP1, HSPG2, HTR1A, HTR1E, HTR7, HTR7P1, HTRA2, HTT, HTT-AS, HYAL3, HYCC2, HYDIN, HYI, HYKK, IAH1, IARS1, IBA57, IBTK, ICAM1, ICAM2,
ICAM5, ICE1, ICMT, ICOSLG, IDH3A, IDH3B, IDH3G, IDI1, IDNK, IFI27L2, IFI44L, IFIH1, IFNLR1, IFT122, IFT172, IFT20, IFT22, IFT25, IFT27, IFT38, IFT52, IFT54, IFT74, IFT81, IFT88,
IFTAP, IGBP1, IGF1R, IGF2BP2, IGFBP3, IGFBP6, IGFBPL1, IGHMBP2, IGSF1, IGSF9, IK, IKBKB, IKZF5, IL10RB, IL12A, IL12RB1, IL15, IL17D, IL1RAP, IL1RAPL2, IL26, IL27, IL4I1, IL7, ILDR2,
ILF2, ILF3, IMMP1L, IMMP2L, IMP4, IMPA1, IMPA2, IMPACT, IMPDH1, INAFM1, INAVA, ING2, ING3, ING4, ING5, INGX, INHBB, INIP, INKA2, INO80, INO80E, INPP5A, INPP5B, INPP5K, INSM2,
INSR, INSYN2A, INTS10, INTS11, INTS12, INTS14, INTS15, INTS3, INTS4, INTS5, INTS6, INTS7, INTS8, INVS, IP6K1, IPMK, IPO4, IPO9, IPPK, IQCB1, IQCC, IQCH, IQGAP2, IQGAP3, IRAG1-AS1,
IRAK1, IRAK1BP1, IRAK4, IREB2, IRF2BP1, IRF5, IRF6, IRGQ, IRS2, IRS4, IRX6, ISG15, ISG20L2, ISL2, ISLR2, ISM2, ISOC1, ISOC2, ITFG2, ITGA11, ITGA8, ITGA9, ITGB1BP1, ITGB3, ITGB3BP,
ITGB4, ITIH5, ITPKA, ITPR3, ITSN1, IWS1, JAGN1, JAKMIP1, JAZF1-AS1, JCAD, JHY, JMJD1C, JMJD7, JMJD7-PLA2G4B, JMJD8, JPH1, JPH2, JPX, JRK, JRKL, JTB, JUNB, KANK1, KANK2, KANSL1L,
KAT7, KATNAL1, KATNAL2, KATNB1, KATNBL1, KATNIP, KBTBD11, KBTBD2, KBTBD3, KBTBD4, KBTBD6, KBTBD8, KCMF1, KCNA1, KCNA4, KCNAB2, KCNB2, KCNC1, KCNC3, KCNG1, KCNG3, KCNH1, KCNH2, KCNH7, KCNH8,
KCNIP1, KCNIP2, KCNIP3, KCNJ11, KCNJ3, KCNJ4, KCNJ5, KCNJ5-AS1, KCNJ8, KCNJ9, KCNK12, KCNK13, KCNK3, KCNK5, KCNN2, KCNQ3, KCNQ4, KCNQ5, KCNT2, KCNV1, KCTD10, KCTD11, KCTD13, KCTD15, KCTD18,
KCTD19, KCTD21, KCTD5, KCTD6, KCTD9, KDELR3, KDM4D, KDM5D, KDM7A, KDM8, KDR, KDSR, KHDC1, KHDRBS2, KHSRP, KIAA0232, KIAA0319, KIAA0513, KIAA0825, KIAA0930, KIAA1143, KIAA1217, KIAA1328, KIAA1549, KIF14,
KIF15, KIF17, KIF18B, KIF20A, KIF20B, KIF22, KIF23, KIF24, KIF25, KIF27, KIF2C, KIF3A, KIF3B, KIF4A, KIF6, KIF9, KIFAP3, KIFC3, KIRREL2, KL, KLC1, KLF10, KLF12, KLHDC1, KLHDC3,
KLHDC4, KLHDC8A, KLHDC9, KLHL12, KLHL18, KLHL22, KLHL27, KLHL3, KLHL35, KLRG2, KMO, KMT2C, KMT5A, KMT5B, KMT5C, KNOP1, KNSTRN, KPNA1, KPNA2, KPNA5, KPNB1, KPTN, KRAS, KREMEN1, KRIT1,
KRT222, KRT8, KRTAP27-1, KSR2, KTI12, KTN1, KTN1-AS1, KY, L2HGDH, L3MBTL1, LACTB, LACTB2, LAMA3, LAMC1, LAMP1, LAMTOR2, LAMTOR4, LARP1B, LARP6, LARS1, LARS2, LBX2, LCAT, LCLAT1, LCMT1,
LCORL, LCP1, LDAF1, LDAH, LDB3, LDOC1, LENG1, LENG9, LEPROTL1, LETM1, LETMD1, LGALS8-AS1, LGI2, LGI3, LGMN, LGR5, LHFPL1, LHPP, LHX2, LHX4, LIAS, LIG1, LIMA1, LIMD1, LIMK1,
LIMK2, LIN7C, LIN9, LINC00115, LINC00235, LINC00240, LINC00261, LINC00265, LINC00310, LINC00323, LINC00339, LINC00467, LINC00471, LINC00473, LINC00482, LINC00486, LINC00526, LINC00574, LINC00612, LINC00652, LINC01465, LINC01546, LINC01549, LINC01558, LINC01621,
LINC02393, LINC02716, LINC02872, LINC02913, LINC03042, LINS1, LIPG, LIPT1, LIPT2, LLGL2, LLPH, LMAN1, LMAN2L, LMBR1, LMF1, LMF2, LMNTD1, LMNTD2, LMO2, LMTK2, LNP1, LNPEP, LNPK, LOC100128398, LOC100129361,
LOC100129917, LOC100130093, LOC100130691, LOC100130700, LOC100130950, LOC100130987, LOC100130992, LOC100131347, LOC100131496, LOC100131655, LOC100131691, LOC100132146, LOC100132356, LOC100133091, LOC100134368, LOC100134868, LOC100268168, LOC100270746, LOC100270804, LOC100271832, LOC100272217, LOC100287015, LOC100287944, LOC100288181, LOC100288842,
LOC100288846, LOC100288974, LOC100289230, LOC100289361, LOC100289561, LOC100289650, LOC100294362, LOC100379224, LOC100499484, LOC100499489, LOC100506083, LOC100506207, LOC100506474, LOC100506746, LOC100507053, LOC100507346, LOC100507462, LOC100507501, LOC100630918, LOC100630923, LOC148413, LOC148709, LOC150776, LOC154449, LOC155060,
LOC220729, LOC257396, LOC283194, LOC283683, LOC283922, LOC284798, LOC285074, LOC285626, LOC286059, LOC286189, LOC339529, LOC339874, LOC375196, LOC389247, LOC389705, LOC389765, LOC391322, LOC439994, LOC440028, LOC440461, LOC441242, LOC442497, LOC554206, LOC554223, LOC642361,
LOC642846, LOC642852, LOC643387, LOC643733, LOC643923, LOC644145, LOC644554, LOC644656, LOC645166, LOC645434, LOC645513, LOC646626, LOC646762, LOC647323, LOC648987, LOC650226, LOC652276, LOC654342, LOC728024, LOC728084, LOC728323, LOC728392, LOC728613, LOC728730, LOC728743,
LOC728752, LOC728819, LOC729506, LOC730101, LOC730102, LOC730668, LOC81691, LONP1, LONRF1, LONRF3, LOXL1, LOXL4, LPCAT1, LPCAT3, LPCAT4, LPIN3, LPP, LPP-AS2, LPXN, LRBA, LRCH1, LRFN2, LRFN3, LRFN4, LRFN5,
LRGUK, LRIF1, LRIG2, LRMDA, LRP10, LRP12, LRP2, LRP3, LRR1, LRRC14B, LRRC2, LRRC20, LRRC34, LRRC36, LRRC3B, LRRC41, LRRC42, LRRC46, LRRC47, LRRC49, LRRC52, LRRC57, LRRC58, LRRC61, LRRC75A,
LRRC75B, LRRFIP1, LRRFIP2, LRRIQ1, LRRK1, LRRK2, LRRTM1, LRSAM1, LRTM2, LRTOMT, LRWD1, LSM1, LSM10, LSM11, LSM3, LTAP1, LTBP1, LTBP2, LTBP3, LTBR, LTV1, LVRN, LXN, LY6E, LY6S-AS1,
LYAR, LYPD6B, LYPLA1, LYRM2, LYRM4, LYRM9, LYSET, LYSMD1, LYSMD3, LYST, LZTFL1, MAB21L1, MACROD1, MAD2L1, MAEA, MAF1, MAGED1, MAGEE2, MAGEH1, MAGEL2, MAGI3, MAGOHB, MAIP1, MAK16, MALSU1,
MALT1, MAN1A2, MAN1B1, MAN2B2, MAN2C1, MANBA, MANBAL, MANEA, MANEAL, MAP2K1, MAP2K5, MAP2K7, MAP3K13, MAP3K21, MAP3K3, MAP3K4, MAP3K9, MAP4K3, MAP6, MAP7D2, MAPK11, MAPK8IP1, MAPK9, MAPKAP1, MAPKAPK5,
MAPRE3, MARCHF2, MARCHF4, MARCHF5, MARCHF6, MARCHF7, MARCHF8, MARK1, MARK2P9, MARK4, MARVELD1, MARVELD2, MAST2, MASTL, MAT2A, MATCAP1, MATCAP2, MATN2, MATN3, MAU2, MAVS, MAX, MAZ, MBD3, MBD4,
MBD5, MBIP, MBLAC1, MBNL3, MBOAT2, MBTPS1, MBTPS2, MC4R, MCF2L2, MCFD2, MCIDAS, MCM10, MCM2, MCM3, MCM3AP, MCM4, MCM5, MCM6, MCM8, MCMBP, MCMDC2, MCOLN3, MCPH1, MCRS1, MCTP1,
MCTS2, MDFI, MDH1, MDH1B, MDM2, MDN1, ME2, MEAF6, MEAK7, MED11, MED12, MED12L, MED13L, MED16, MED18, MED20, MED22, MED23, MED25, MED29, MED30, MED31, MED4, MED7, MEF2A,
MEF2B, MEG3, MEGF8, MEI1, MELK, MELTF, MELTF-AS1, MEOX2, MESD, MEST, METAP1, METAP1D, METTL1, METTL13, METTL14, METTL17, METTL18, METTL21A, METTL22, METTL23, METTL24, METTL25, METTL26, METTL27, METTL2A,
METTL2B, METTL3, METTL4, METTL6, METTL8, METTL9, MFAP3, MFN1, MFN2, MFSD2A, MFSD2B, MGAT2, MGAT3, MGAT4A, MGC16275, MGC2889, MGC72080, MGME1, MGMT, MIA3, MIB1, MIB2, MICAL1, MICAL2, MICAL3,
MICALL1, MICALL2, MICOS10, MICOS10-NBL1, MICU1, MICU2, MICU3, MIEN1, MIER1, MIF4GD, MIGA1, MIMS1, MIMS2, MINAR1, MINDY3, MINDY4, MIPEP, MIPOL1, MIR1181, MIR1248, MIR1258, MIR125B1, MIR128-2, MIR1281, MIR1286,
MIR1470, MIR152, MIR153-1, MIR1538, MIR1539, MIR155HG, MIR17HG, MIR193A, MIR210, MIR210HG, MIR2277, MIR2682, MIR3175, MIR3178, MIR3184, MIR3185, MIR31HG, MIR320A, MIR330, MIR34C, MIR3655, MIR377, MIR3935, MIR3936HG, MIR423,
MIR425, MIR4322, MIR4441, MIR4453, MIR4453HG, MIR4469, MIR4479, MIR4482, MIR4508, MIR4519, MIR4634, MIR4651, MIR4665, MIR4687, MIR4738, MIR4741, MIR4754, MIR4767, MIR4787, MIR484, MIR564, MIR574, MIR589, MIR615, MIR636,
MIR638, MIR641, MIR663A, MIR718, MIR933, MIRLET7I, MIS18A, MISO1, MITD1, MIXL1, MKI67, MKS1, MLKL, MLPH, MMAA, MMAB, MMACHC, MME, MMGT1, MMP2, MMP7, MMRN2, MMS19, MMS22L, MMUT,
MN1, MNDA, MNS1, MOAP1, MOB1A, MOCOS, MOCS2, MOGAT1, MON1A, MORC2-AS1, MORN2, MORN5, MOSPD1, MOSPD2, MOXD1, MPC1, MPHOSPH10, MPHOSPH6, MPI, MPLKIP, MPND, MPP1, MPP2, MPP3, MPPE1,
MPV17, MPV17L2, MRAP2, MRE11, MRM2, MRM3, MRNIP, MROH8, MRPL1, MRPL10, MRPL11, MRPL13, MRPL14, MRPL15, MRPL16, MRPL17, MRPL19, MRPL2, MRPL20, MRPL21, MRPL24, MRPL27, MRPL3, MRPL30, MRPL36,
MRPL37, MRPL38, MRPL39, MRPL4, MRPL42, MRPL45, MRPL45P2, MRPL46, MRPL49, MRPL51, MRPL55, MRPL58, MRPL9, MRPS11, MRPS12, MRPS15, MRPS16, MRPS17, MRPS18A, MRPS2, MRPS21, MRPS22, MRPS24, MRPS30, MRPS31,
MRPS33, MRPS35, MRPS7, MRPS9, MRTFA, MRTFB, MSANTD2, MSH2, MSH3, MSL3B, MSRA, MSRB1, MSRB3, MSTO1, MSX2, MSX2P1, MT1G, MT1JP, MTA3, MTBP, MTCH1, MTCH2, MTCP1, MTERF1, MTERF2,
MTERF4, MTFMT, MTFR1, MTFR2, MTG2, MTHFD1, MTHFD2L, MTHFS, MTHFSD, MTMR10, MTMR11, MTMR3, MTMR7, MTMR8, MTMR9, MTMR9LP, MTNAP1, MTNR1A, MTPAP, MTRES1, MTREX, MTRF1, MTRFR, MTTP, MTUS1,
MTX1, MTX2, MTX3, MUL1, MUSK, MUTYH, MVB12A, MVD, MVK, MX1, MX2, MXD3, MXD4, MYBBP1A, MYBL1, MYCBP, MYCBP2, MYCBPAP, MYD88, MYDGF, MYEF2, MYH10, MYH11, MYH14, MYH7B,
MYL12A, MYL6B, MYLK, MYNN, MYO15B, MYO5A, MYO5C, MYO7A, MYO9A, MYOCD, MYOF, MYOM1, MYOM3, MYOT, MYSM1, MYZAP, MZF1, MZT1, MZT2A, MZT2B, N4BP2, N4BP2L1, NAA35, NAA40, NAA50,
NAA60, NAA80, NABP1, NAF1, NAGPA, NALF1, NALF2, NANOS1, NANP, NAP1L1, NAP1L5, NAP1L6P, NAPRT, NARS1, NARS2, NAT10, NAT14, NAT9, NATD1, NBAS, NBPF3, NBR2, NCAPD2, NCAPG2, NCAPH,
NCAPH2, NCBP2, NCF4, NCK1, NCLN, NCOA2, NCOA4, NCOA7, NCSTN, NDC1, NDC80, NDE1, NDEL1, NDN, NDRG3, NDST4, NDUFA1, NDUFA10, NDUFA12, NDUFA2, NDUFA3, NDUFA6, NDUFA7, NDUFA8, NDUFA9,
NDUFAB1, NDUFAF1, NDUFAF2, NDUFAF3, NDUFAF5, NDUFAF6, NDUFAF7, NDUFAF8, NDUFB1, NDUFB11, NDUFB9, NDUFS1, NDUFS3, NDUFS4, NDUFS5, NDUFS7, NDUFS8, NDUFV1, NDUFV3, NECAB1, NECAB3, NECAP1, NECAP2, NECTIN3, NEDD1,
NEDD4, NEDD8, NEDD8-MDP1, NEFH, NEFL, NEGR1, NEIL3, NEK10, NEK2, NEK3, NEK4, NEK5, NEK9, NELFB, NEMP2, NENF, NEU1, NEU3, NEURL1, NEURL2, NEURL4, NEUROD4, NEUROG2, NEUROG3, NFAT5,
NFATC3, NFE2, NFE2L3, NFKBID, NFKBIZ, NFRKB, NFS1, NFYA, NFYB, NGDN, NGLY1, NHEJ1, NHP2, NHSL2, NIBAN2, NICN1, NICOL1, NID1, NIF3L1, NIFK, NIN, NINL, NIPAL1, NIPAL3, NIPBL,
NIPSNAP1, NIPSNAP3A, NKAIN3, NKAP, NKAPD1, NKAPL, NKIRAS1, NKIRAS2, NKRF, NKX2-4, NKX3-1, NKX3-2, NKX6-1, NLE1, NLRP1, NLRP14, NLRP3, NLRP9, NLRX1, NME1, NME1-NME2, NME4, NME5, NME6, NME7,
NMI, NMNAT1, NMT1, NMU, NMUR1, NMUR2, NOC2L, NOC4L, NOCT, NOD1, NODAL, NOG, NOL10, NOL11, NOL3, NOL4, NOL7, NOL8, NOLC1, NOP14, NOP16, NOP2, NOVA2, NOXA1, NPAS2,
NPAT, NPBWR1, NPC2, NPFFR1, NPFFR2, NPHP1, NPHP4, NPM2, NPM3, NPPC, NPR2, NPR3, NPRL3, NPTX1, NPY2R, NPY5R, NQO1, NQO2, NR1H2, NR1H3, NR2C1, NR2C2, NR2C2AP, NR2F6, NR4A3,
NRARP, NRBF2, NRBP2, NRDC, NRDE2, NRF1, NRG1, NRGN, NRIP2, NRIP3, NRM, NRSN1, NSD2, NSMCE1, NSMF, NSRP1, NSUN2, NSUN3, NT5C, NT5C1A, NT5C3B, NTAN1, NTAQ1, NTF3, NTHL1,
NTN4, NTNG2, NTPCR, NUB1, NUBP1, NUBP2, NUBPL, NUCB2, NUDC, NUDT1, NUDT14, NUDT15, NUDT16, NUDT16L1, NUDT16L2P, NUDT17, NUDT18, NUDT2, NUDT21, NUDT22, NUDT3, NUDT5, NUDT6, NUDT7, NUDT8,
NUF2, NUP107, NUP133, NUP153, NUP160, NUP188, NUP205, NUP210, NUP210L, NUP214, NUP42, NUP43, NUP50, NUP58, NUP62CL, NUP85, NUP88, NUP93, NUSAP1, NVL, NWD1, NWD2, NXF1, NXNL2, NXPH2,
NXPH3, NXT1, NYAP1, OAF, OASL, OBI1, OCEL1, OCIAD2, ODAD2, ODAD3, ODAD4, ODC1, ODF2, ODF2L, ODR4, OFD1, OGFOD1, OGFOD3, OGG1, OIP5, OIP5-AS1, OLA1, OLFML2A, OLFML2B, OLIG2,
OMA1, ONECUT1, OPA1, OPA3, OPLAH, OPRL1, OR10AD1, OR10H3, OR10H4, OR10J5, OR10R2, OR13D1, OR1D2, OR1G1, OR1J1, OR1L3, OR1L4, OR1N2, OR2B11, OR2G2, OR2G3, OR2M1P, OR2V2, OR4A16, OR4D5,
OR4E2, OR4F6, OR4S1, OR52N1, OR5AK2, OR5AR1, OR5D13, OR5D16, OR5K4, OR6Q1, OR8D2, ORAI2, ORAI3, ORC1, ORC2, ORC3, ORC4, ORC5, ORMDL1, ORMDL2, ORMDL3, OSBPL10, OSBPL1A, OSBPL3, OSBPL6,
OSBPL8, OSCP1, OSGEPL1, OSGIN1, OSM, OSTC, OSTM1, OTOP2, OTUB2, OTUD4, OTULIN, OTX2, OVCA2, OVOL1, OXCT1, OXGR1, OXLD1, OXNAD1, OXSR1, P2RX4, P2RY2, P3H1, P3H4, P4HA3, PA2G4,
PAAF1, PABPC1L, PABPC4L, PACC1, PACRGL, PACS2, PAF1, PAFAH1B3, PAFAH2, PAH, PAICS, PAIP2B, PAK1IP1, PAK3, PAK5, PAK6-AS1, PALB2, PALM2AKAP2, PALMD, PALS2, PAM, PAM16, PAN2, PAN3, PAN3-AS1,
PANK4, PAPOLA, PAPSS1, PAQR3, PAQR5, PAQR6, PAQR9, PARD3B, PARD6B, PARL, PARP14, PARP15, PARP16, PARP4, PARPBP, PARS2, PASK, PATJ, PATL1, PAX2, PAX9, PAXIP1, PAXX, PBK, PBLD,
PBRM1, PBX4, PCBD2, PCBP1, PCCB, PCDH15, PCDH19, PCDH8, PCDHA13, PCDHA7, PCDHB11, PCDHB12, PCDHB3, PCDHB4, PCDHB6, PCDHGC4, PCED1A, PCED1B, PCGF3, PCGF6, PCID2, PCIF1, PCK2, PCLAF, PCLO,
PCMTD1, PCNA-AS1, PCNP, PCNT, PCNX1, PCOLCE2, PCP4L1, PCSK1, PCYOX1, PCYOX1L, PDAP1, PDCD11, PDCD2, PDCD2L, PDCD5, PDCD6, PDCD6IP, PDCL3, PDE1B, PDE1C, PDE3A, PDE4B, PDE8B, PDGFA, PDGFD,
PDGFRA, PDGFRL, PDHA1, PDHB, PDHX, PDIK1L, PDK1, PDP1, PDSS1, PDSS2, PDXDC2P-NPIPB14P, PDZD11, PDZD9, PEAK1, PEAK3, PEAR1, PEF1, PELI2, PEMT, PEPD, PER2, PER3, PERP, PET100, PEX11A,
PEX11G, PEX13, PEX26, PEX3, PEX39, PEX5L, PEX6, PEX7, PFAS, PFDN1, PFKFB4, PFKM, PFN4, PGAM1, PGAM2, PGAM5, PGAP1, PGAP2, PGAP3, PGAP4, PGAP6, PGBD2, PGBD4, PGBD5, PGCKA1,
PGD, PGGHG, PGLS, PGM1, PGM2, PGM2L1, PGM3, PGM5, PGM5P2, PGPEP1, PGS1, PHACTR3, PHB1, PHC1, PHETA1, PHETA2, PHF1, PHF10, PHF11, PHF12, PHF14, PHF19, PHF20L1, PHF21B, PHF24,
PHF5A, PHF6, PHF7, PHKA1, PHKA2, PHKG1, PHLDA2, PHOSPHO1, PHOSPHO2, PHOSPHO2-KLHL23, PHOX2B, PHTF1, PHTF2, PI4K2B, PIANP, PIAS2, PIAS3, PIBF1, PIDD1, PIGA, PIGB, PIGF, PIGH, PIGP, PIGQ,
PIGU, PIGV, PIGX, PIGY, PIGZ, PIH1D2, PIK3AP1, PIK3C3, PIK3CA, PIK3CG, PIK3R2, PIK3R5, PILRB, PIM2, PIMREG, PIN4, PINK1, PINX1, PIP5KL1, PISD, PITHD1, PITPNB, PITRM1, PITX3, PKD1,
PKHD1L1, PKMYT1, PKN1, PKN2, PKN3, PKP2, PLA2G6, PLA2R1, PLAAT1, PLAAT5, PLAG1, PLAT, PLAU, PLBD1, PLCB1, PLCD4, PLCE1, PLCXD1, PLCXD2, PLD1, PLD3, PLEK2, PLEKHA1, PLEKHA3, PLEKHA5,
PLEKHA7, PLEKHA8, PLEKHD1, PLEKHM1P1, PLEKHM3, PLGRKT, PLIN5, PLK1, PLK4, PLOD3, PLPBP, PLPP7, PLPPR1, PLPPR4, PLPPR5, PLRG1, PLS1, PLSCR4, PLXNA4, PLXNC1, PM20D1, PMAIP1, PMEL, PMF1, PMF1-BGLAP,
PML, PMM1, PMM2, PMS1, PMS2, PMS2P1, PMS2P4, PMS2P5, PMVK, PNMA2, PNMA8A, PNO1, PNPLA4, PNPLA6, PNPO, PNPT1, PNRC2, POC1A, POC5, PODN, PODNL1, POFUT2, POLA1, POLA2, POLD2,
POLD4, POLDIP2, POLE3, POLG2, POLH, POLI, POLL, POLQ, POLR1A, POLR1E, POLR1F, POLR1H, POLR2B, POLR2D, POLR2F, POLR2I, POLR2J3, POLR2J4, POLR2K, POLR2L, POLR3D, POLR3E, POLR3F, POLR3H, POLR3K,
POLRMT, POM121, POM121C, POM121L2, POMGNT2, POMT1, POMZP3, PON3, POP1, POP4, POP5, POP7, POPDC3, POR, PORCN, POT1, POU2AF3, POU2F1, POU3F1, POU4F2, POU6F1, PPARA, PPARGC1A, PPCDC, PPCS,
PPDPF, PPFIA3, PPFIBP2, PPHLN1, PPIB, PPID, PPIE, PPIF, PPIH, PPIL3, PPIL4, PPIL6, PPL, PPM1F, PPM1G, PPM1L, PPM1M, PPME1, PPOX, PPP1R12C, PPP1R13B, PPP1R14C, PPP1R1C, PPP1R21, PPP1R26,
PPP1R35, PPP1R3G, PPP1R42, PPP2R2C, PPP2R3B, PPP2R3C, PPP2R5E, PPP3CA, PPP3CA-DT, PPP3CB, PPP3R1, PPP4R1, PPP4R1L, PPP4R3B, PPP6R2, PPTC7, PRC1, PRCC, PRCP, PRDM10, PRDM10-DT, PRDM14, PRDM15, PRDM2, PRDM4,
PRDM5, PRDX2, PRDX3, PRDX5, PRDX6, PRECSIT, PRELID1, PRELID2, PRELID3B, PREP, PREPL, PREX2, PRH1-PRR4, PRICKLE4, PRIM2, PRIMA1, PRKAA1, PRKAB1, PRKAB2, PRKACA, PRKAG2, PRKAR1B, PRKAR2B, PRKCB, PRKCE,
PRKCH, PRKCI, PRKCQ, PRKCSH, PRKDC, PRKN, PRKRIP1, PRLHR, PRMT1, PRMT5, PRMT7, PRMT9, PROCR, PROK2, PRORP, PRORSD1P, PROSER1, PROSER3, PRPF18, PRPF3, PRPF31, PRPF38A, PRPF4, PRPF40A, PRPS2,
PRPSAP1, PRR12, PRR13, PRR14, PRR19, PRR29, PRR5, PRR7, PRRG1, PRRG4, PRRT3, PRRT4, PRSS12, PRSS3, PRSS30P, PRSS35, PRSS54, PRXL2C, PSAT1, PSCA, PSD3, PSMA3, PSMA5, PSMA7, PSMB1,
PSMB2, PSMB4, PSMB7, PSMC3IP, PSMC4, PSMC5, PSMD10, PSMD13, PSMD2, PSMD3, PSMD4, PSMD5, PSMD7, PSME1, PSME3, PSME3IP1, PSMG1, PSMG3, PSPH, PSTPIP2, PTBP3, PTCD1, PTCD2, PTCD3, PTCH1,
PTCH2, PTCHD4, PTDSS1, PTDSS2, PTER, PTGDR, PTGER2, PTGER4, PTGES, PTGFR, PTGR2, PTGS1, PTGS2, PTH2R, PTK2, PTOV1, PTPA, PTPDC1, PTPN18, PTPN2, PTPN23, PTPRF, PTPRM, PTPRO, PTPRR,
PTRH1, PTRH2, PTRHD1, PTTG1, PUDP, PUM3, PURG, PUS7L, PVALEF, PVR, PVT1, PWP1, PWP2, PWWP2A, PWWP2B, PWWP3B, PXMP4, PXT1, PXYLP1, PYCR1, PYGL, PYM1, PYROXD1, PYROXD2, QARS,
QPCT, QPCTL, QRSL1, QSER1, QSOX1, QTGAL, QTMAN, QTRT2, R3HDM1, R3HDM4, RAB11FIP1, RAB11FIP2, RAB11FIP3, RAB15, RAB1B, RAB22A, RAB23, RAB24, RAB27A, RAB27B, RAB28, RAB2B, RAB33B, RAB35, RAB3A,
RAB3B, RAB3C, RAB42, RAB4B, RAB4B-EGLN2, RAB5A, RAB5C, RAB6B, RAB7A, RAB8B, RAB9A, RAB9B, RABEP2, RABEPK, RABGAP1L, RABGEF1, RABGGTA, RABL2A, RABL2B, RABL3, RAD1, RAD18, RAD21L1, RAD51, RAD51AP1
